Organism: Homo sapiens
Source: Human Phenotype Ontology gene annotations
Further genes annotated only to more specific terms: 569

Genes with this phenotype in their diseases (2):
- PRNP (prion protein (Kanno blood group)): Fatal familial insomnia (ORPHA:466, frequent)
- CFAP20 (cilia and flagella associated protein 20): retinitis pigmentosa 107 (OMIM:621587, 1/1)

Phenotype: Reduced attention regulation
An abnormality in one's ability to control their attention towards a specific subject or task can include difficulties in changing or maintaining attention.
Identifier: HP:5200044
Parent terms: is a Cognitive impairment
Child terms with annotated genes: Short attention span (553); Diminished ability to concentrate (23)
